Organism: Mus musculus
Source: TFLink, small- and large-scale evidence (part 2 of 3)

Targets, continued:
Ldlr, Dek, Slc10a3, Slc5a3, Axl, Prkaa2, Rala, Dock7, Oaz2, Zmiz1, Vcpkmt, Mea1, Dmac2, Pdk3, Foxred1, Vars2, Hddc3, Lyn, Fam193a, Ntaq1, Lrrc20, Rgmb, Afg3l2, Zcrb1, Herc2,
Tle6, Etv3, Tfg, Zfp558, Fkbp1b, Uggt2, Med4, Rint1, Cdk6, Rbm34, Fhip2b, Ercc6, Thap4, B3gnt3, Ndor1, Gapvd1, Pdss2, Pkd2l2, Nqo2, Ccnl1, Trp53rkb, Fbxo33, Ube4a, Slk, Fbxo11,
Cdkn1a, AU040320, Ppia, Setd3, Pfdn2, Mif, Eif1b, Vmp1, Cdk5rap1, Sdcbp, Rgs16, Jam3, Tox4, Rhbdd3, Pwwp2a, Sar1b, Pole, Trim27, Mga, Slc31a1, Rps21, Glb1, Rab18, Son, Med8,
Ppm1d, Fbxl9, Pstpip1, Dnajc1, Zfp319, Rnf181, Nucleolin, Sgsh, Zfp113, Slc25a16, Stard3nl, Ogdh, Limd2, Raph1, Lrp5, Plscr1, Slc35a2, Gnas, Ift172, Katnal1, Shprh, 2810021J22Rik, Etfdh, Etfrf1, Cemip,
Mob3c, Sertad3, Ccl27a, Zfp61, Tmx2, Sparc, Trmt2a, Adss1, Lsm1, Zbtb6, Ephb2, Pla2g7, Clk3, Rfx1, Exoc2, Zbtb41, Chd2, Zc3h4, Dph2, Vcp, Ppargc1b, Mamld1, Lztr1, Trappc2l, S100a6,
Alg11, Zfp35, Triobp, Dctn5, Pjvk, Aox1, Pde3b, Tbc1d15, Dpm2, 5730596B20Rik, Purg, Ext2, Impdh1, Clcc1, Ctu1, 1810024B03Rik, Pecr, Dus3l, Fank1, Ppil1, Hnrnph3, Smarce1, Tlcd2, Mex3a, Man2b1,
Wdr33, Herc3, Wdhd1, Tpgs1, Zdhhc3, Rxrb, Hspbap1, Asf1a, Glt8d1, Isyna1, Idh3a, Adcy7, Ptp4a1, Nucb1, Mapkapk5, Cog8, Nfe2l2, Slc30a4, Atp13a1, Isca2, Mapkbp1, Rdh11, Snx6, Msh4, Usb1,
Itpripl2, Dgke, Prr12, Rbbp9, Cryzl1, Cage1, Btg2, Kif17, Fbxo21, Trub1, Sec22c, Iqcb1, Npepps, Dctn1, Fbxo47, Rassf7, Stx17, Tgfbr1, Timm17b, Il6st, Pex11b, Sirt3, Mis18bp1, Nop10, Mrm1,
Pds5b, Ddit4l, Cbx8, Rab8a, Zfp503, Rasl11a, Plekhf1, Ptrh2, Gemin6, Rpl19, Ogg1, Iqsec1, C1galt1c1, Bok, Npat, Sack1d, Hpdl, Samd8, Zfp12, Gm9958, Cand1, Itgb3bp, Angptl2, Gm10549, Crbn,
Vangl1, Brf2, Urm1, H2bc18, Ckb, Cyb5b, Aup1, Nthl1, Nudt8, Pusl1, Fam204a, Stxbp2, Dennd4a, Ncaph, Vldlr, Rngtt, Galk1, Scpep1, Extl3, Zfp282, Tmem141, Paxx, Mocs3, Rnf220, Asnsd1,
Nudcd2, Zfp51, Akr1a1, Foxd2, Kdm3a, Cdk7, Dyrk1b, Aldh7a1, Exo5, H2ac7, Ndufb11, Cipc, Hps5, Akap9, Ubr4, Rtcb, Map1s, Kif20a, Cct6b, Pcbp4, Hmgcl, Pcyox1, Pdgfra, Cisd2, Peli1,
Actn3, Ppl, Tmed10, Atg14, Fbxo30, Wwox, Sh3bgrl2, Gga2, Tra2b, Ift38, Fscn1, Mrpl17, Tnfrsf1a, Lmnb1, Coasy, Ido1, Rb1cc1, Qsox1, Map3k6, Fbxl13, Tcf7l2, Ro60, Pbx2, Vapb, Pigs,
Rpp38, Idh1, Prdm15, Cmtr1, Usp53, Zc2hc1a, Polr2b, Rpa3, Dalrd3, Mapkapk3, Inka2, Ddx19b, Clk1, Gcc1, Ankle1, Tmed4, Zbtb18, Dnaja3, Lsm3, Nes, Wdr70, Zfp746, Tmem223, Rabgef1, Zdhhc17,
Imp4, Zfyve1, Lyst, Ubl4a, Tyw3, Ywhah, Btbd3, Sh3gl1, Neil3, Abcb6, Kitl, Trip10, Snrpa1, Spdya, Gorasp1, Esco1, Zfp2, Arfgap1, Bcorl1, Nsun3, Haus8, Stxbp3, Marchf2, Foxj3, Fiz1,
Slc37a3, Jak3, Lamtor1, Selenof, Manbal, Phc2, Fam135a, Phyh, Siah1a, Gata3un, Ccdc171, Rbl1, Morf4l2, Ybx3, Dcaf5, Zc3h6, Tatdn3, Snrpd3, Nampt, Elp2, Mad2l1, Glrx3, Gpr63, Rgs3, Agbl5,
Swt1, Ssr3, Slc25a28, Slc25a19, Mdc1, Rps6, Wrap53, Cdin1, Chchd4, Peli3, Pxmp2, Id4, Nup35, Zfp120, Atosa, Ndst3, Cttnbp2nl, Ncaph2, Wwp2, Arpp19, Amer1, Pwwp3b, Socs3, Rad52, Ppm1a,
Dhx8, Mob3a, Gripap1, Mkrn1, Slc15a4, Nphp3, Me1, Pex14, Atxn10, Clasrp, Pign, Necap1, Cpsf2, Bri3, Ppp4c, Bag5, Avpi1, Pcyt1a, Parva, Pip5k1c, Pmp22, Tpd52, Neu3, Gfm1, Eid2,
Vcpip1, Cdc37, Ulbp1, Foxm1, Rfwd3, Pot1a, Slc10a7, Psmd11, Osbpl2, Inhca, Usp37, Heatr6, Ascc1, Chmp1a, Bard1, Gnao1, Zfp821, Sirt7, Plaur, Frs2, Ferry3, Myo10, Mrpl18, Endog, Ift56,
Crat, Snx32, Pthlh, Cacnb3, Cd2bp2, Rab3a, Arhgap29, Nfia, Taf4b, Map3k1, Frs3, Steap2, Atp5pd, Slc12a6, Adat1, Bcas3, Rps6ka5, Atg2b, Mpg, Phf14, Dera, Calhm2, Miga2, Naf1, Cyrib,
Rnf170, Csnk1g3, Stau2, Prpf38b, Zbtb47, Tmem98, Hspa1l, Rae1, Dpm1, Wapl, Tmem41a, Lrrc58, Gmcl1, Prune2, Pdzd8, Morn5, Ppp1r14a, Apeh, Rragc, Ik, Ogdhl, Rap2a, Gpn1, Ptger4, Irx2,
Lmf2, Usp27x, Gata3, Ndufs1, Gyg1, Naa30, Dcun1d5, Ddx19a, Snx9, Dnaaf10, Kdm1b, Stbd1, Arhgdia, Tsnaxip1, Klhl26, Col12a1, Pcyox1l, Kctd9, Oxnad1, Kremen1, Agpat2, Sgta, Tmem175, Pskh1, Eef1akmt2,
Nradd, Mcm6, Arb2a, Atpsckmt, Slc25a29, Tiam1, Acads, Ptk2, Vezt, Tm2d3, Wnt5a, Wdr5, Mapk6, Gm6658, Ppp3cb, Mapk3, Eno1, Scg3, Fez1, R3hcc1, Abhd17a, Map3k14, Utp14b, Ammecr1, Cnga3,
Slco4a1, Tnip2, Grik4, Psph, Ddit4, Mettl13, Slc52a2, Acer3, Echs1, Bptf, Erich1, Mlf2, Armc2, Comtd1, L3mbtl2, Mfsd11, Mbtps1, Myl6, Sik1, Sbk1, Tbccd1, Caml, Stt3a, Tmem169, Banf1,
4933430I17Rik, Alyref2, Srsf2, Faap20, Ap2a1, Slc9d1, Lpcat3, Anp32e, Utp15, Hmbox1, Ppip5k1, Mydgf, Cert1, Tlk1, Polr2i, Nfya, Cdyl, Dnajb4, Zbtb39, Bdnf, Bcl3, Mrpl57, Sufu, Gabpb1, Cst3,
Pigw, Nrp2, Txndc17, Cxcr4, Ebna1bp2, Stk11ip, Bmpr1a, Zmynd11, Zer1, Thap7, Cinp, Clock, Ndel1, Spire2, Fdps, Rhot2, Pate2, Sacs, Lman2l, Ltn1, Pigv, Dock8, Tbk1, Zc3h11a, Bcl2l11,
Nfx1, Prdm4, Nudt16, Shox2, Cct8, Pes1, Slc38a10, Zfp128, Mtx3, Ddx47, Bub1b, Myzap, Ppp1r3e, Vdr, St7, Abhd15, Cep112, Glipr2, Gria2, Mreg, Hat1, Tspyl4, Yjefn3, Get4, Bbs10,
Zcchc24, Zfp995, Dctn4, Ric1, Parn, Dusp5, Pik3r1, Zbtb33, Kiaa0100, Ncbp3, Ncapg2, Ginm1, Cbx5, Gfod2, Gsta4, Fem1c, Pitrm1, Rab11a, Csnk1a1, Pwwp3a, Ubqln1, Sucla2, Amz2, Vash2, Tnrc6c,
Appl1, Eif3h, Moap1, Rrp1b, Elk4, Scrt1, Mrpl47, Nop9, Igfbp7, Vcf1, Vps9d1, Zdhhc21, Arhgef19, Cstf2, Terf1, Pdzrn3, Wdr31, Ctnnbl1, Nudt5, Fastkd5, Nasp, Csrp1, Foxk1, Mef2d, Ddx39a,
U2surp, Cox6b1, Zfp36l2, Txn1, Zfp958, Ptms, Gnl3, Pus7, Slc25a15, Metrnl, Gnl2, Rbm45, Cmc4, Rpl6, Hira, Selenoi, Cenpv, Pin1, Gm19684, Akap8l, Cops7b, Chrnb1, Txn2, Kif7, Deaf1,
Ppp1r12a, Decr2, Atf3, Pfdn5, Aph1a, Sfmbt1, Camta2, Ubr1, Tacc1, Tex10, Zzef1, Chaf1b, Tbcd, Caskin2, Haus7, Mettl3, Gm20503, Ebp, Tmem214, Tusc1, Helz, Vps37c, Cnot11, Prrc2c, Ostm1,
AA474408, Nup50, Zfp9, Cope, Mgst1, Cacng2, Adamts5, Smc4, Akain1, Atf2, Bcl7c, Tmed3, H3c1, Zmym6, Polr3d, Fosl2, Scyl1, Slc7a6os, Mrnip, Cfap61, Wipi2, Plcl1, Micu2, Rpl28, Fasn,
Pacrgl, Lrrc75a, Srek1ip1, Hells, Elmod3, B4galt5, Zfp119a, Ube2s, Ift52, Cblb, Arl15, Cpd, Supt3, Clcn4, Tspan31, Afg1l, Kansl1l, Pofut1, Eif1a, Rev3l, Rsf1, Napb, Plin3, Ppp2r3a, Trib1,
Trpv4, Hectd2, Gprin1, Hnrnpc, Ibtk, Rnaset2a, Rasa1, Napg, Srd5a3, Rps20, Dnajc15, Vpreb1a, Atp6v0a2, Tdrd3, Kyat3, Zmynd8, Slc35e1, Hspa2, Sbf1, Ahdc1, Igf1r, Nudt6, Clba1, Trim26, Tfip11,
Cdk10, Usp11, Rpp21, Zswim4, Styk1, Mipol1, Rnf121, Zfp580, Aifm2, Tomm6, Acly, Trnau1ap, Washc1, Mgat2, Slc22a4, Zfand1, Rbis, Nfyc, Sumo2, Pprc1, Mrps2, Itch, Rnf135, Cacnb1, Igf2r,
Macroh2a1, Dnm1l, Pgap2, B4gat1, Sdhb, Cptp, Ube2l3, Crppa, Rapgef6, Odad1, Tubgcp3, Fastkd3, Rmnd5b, Orc1, Cox20, Emp2, Stau1, Trmt10c, Ddx3x, Col8a1, Saxo2, Smarcd3, Bend5, Abhd6, Trim3,
Irs2, Mrm3, Maf1, Hsdl1, Med13l, Purb, 9130008F23Rik, Kctd2, Zfpm2, Atl2, Tent5c, Bhlhe41, Smim14, Adrb2, Patz1, G2e3, Vangl2, Pgpep1, Ripk2, Ythdf3, Adcy9, Mtnap1, Fam107b, Foxj2, Klf5,
Stxbp4, Fzd3, Kcns2, Eci2, Lamp2, Mtcl1, Zfp518b, Mastl, Dnajc11, Elp4, P4ha2, Unkl, Ptpn1, Tgfbr2, Abcb1b, Copg2, Zfp277, Zcchc8, Thap12, Ccdc163, Ephb4, Pgm2l1, Scp2, Rgs2, Dipk1a,
Il11ra1, Csnk2b, Gm29427, Naa10, Zfyve26, Rbbp7, Snrpf, Dcp2, Pwp1, Catsperg1, Khdc4, Rusc1, Pml, Bacc1, Birc2, Psma6, Focad, Rrp9, Trmt44, Msh2, Tprn, Eid2b, Eps15, Itgb1bp1, Alg9,
Ctxnd1, Gata6, Rnaset2b, Hps1, Slc2a13, Pbx1, Hspb6, Oxsm, Enpp1, Apc, Ttyh2, Iqgap3, Rnpepl1, Dot1l, Gas6, Gnpat, Glrx5, Agap1, Nfe2l1, Vamp8, Notch1, Brdt, Klhl11, Mlx, Polr3f,
Pmm1, Papolg, Safb2, Phf21b, Sirt1, Cep43, Cacfd1, Atg16l2, Pfn1, Gm11042, Taf8, Gamt, Grhpr, Cep250, Tut1, Pitpnb, Ccny, Alcam, Prpf39, Gfm2, Dcun1d1, Tspan12, Arid4a, Galnt10, Pelp1,
H1f10, Gphn, Arih2, Mapkap1, Pex3, Sbno1, Gm5468, Ubtd2, Chsy1, Slbp, Zbtb45, Smim12, Pvr, Wnt10a, Alms1, Mob4, Thumpd2, Gosr1, Ccdc82, Znhit3, Nudc, Khsrp, Supt4a, Surf6, Ubr2,
Cutc, Fabp5, Slc9a7, Nsmce4a, Cox7b, H2bc4, Hfe, Mrps23, Cnot1, Tsr1, Afdn, Utp6, Dmrta2, Lancl1, Abcb7, Cep85, Kdsr, Rnps1, Gm2a, Perp, Ndufs2, Rmp64, Lrrc57, H2ax, Ppa1,
Kcnj2, Npdc1, Abhd14b, Cacna1a, Zfp866, Ilrun, Letm2, Rims2, Jagn1, Pcf11, Noct, Acadvl, Nusap1, Slirp, Eef2, Slc26a2, Bach2, Ccbe1, Gm10644, Hnrnpk, Inpp4a, Rcbtb2, Mindy3, Fktn, Stx18,
Sephs1, Pgm1, Ankhd1, Epg5, Pigq, Rps3a1, Rbbp8, Dkc1, Ctnnal1, Dis3l, Tsfm, Lig4, Sdhaf4, Tsg101, Engase, Atp6v1f, Pak4, Gpatch11, Mospd1, Tle4, Fam117a, Fhod1, Elovl7, Oat, Maml3,
Tle2, Slc4a2, Tgds, Plekho2, Gm28051, Nipsnap1, Mfap1a, Sned1, Arf3, Slc30a9, Tubb2b, Tigd3, Armc9, Ncstn, Spns1, Plscr3, Rpia, Gk, Xrcc3, Slc49a4, Nipbl, Pola1, 9030624G23Rik, Pstk, Srrt,
Pyurf, Prrc2a, Cox11, Rpl7, Anxa6, Tpp1, Gpi1, Creb3, Dclre1a, Lmnb2, 2810408A11Rik, Nexn, Rbbp5, Rnf32, Serinc1, Nfkbia, Gnb1l, Trib2, Spidr, Mif4gd, Dpysl2, Wac, A830005F24Rik, Acot8, Lama5,
Actr6, Dnajc10, Bcr, Dnpep, Styxl1, Nudt3, Tmem184b, Slc35c1, Zfp729b, Erbb2, Ptpn11, Borcs8, Med28, Xpo4, Idh2, Mpnd, Prcp, Mmgt2, Cntrob, Sh3bp4, Kif5b, Fam228b, Spmip11, Polr3h, Npm3,
Tacc3, Yrdc, Krtcap2, Dclk2, Wasf2, Nck2, Zfp715, Mfn2, Fos, Acin1, Bbc3, Cdc7, Ptpn13, Med13, Med9, Fggy, Ap2m1, Zcchc14, Clspn, Sh3glb2, Tap1, Krr1, Galnt18, Cep83, Sec14l1,
Trmt11, Zfp46, Hp1bp3, E2f3, Rars2, Glrx2, Nckap5l, Atxn2, Dpm3, Pdzd11, Cklf, C2cd2, Nbeal1, Tmt1a, Prr14l, Lzts3, Golga7, Nelfcd, Slc4a1ap, Pam16, Zfp141, Ppp1r10, Msh3, Otud7b, Rnf103,
Abhd13, Mier1, Gm42878, Slc23a2, Mia3, Tlnrd1, Zfyve21, Safb, Chp1, Pja1, Ctns, Trp53, Rab3b, Slc38a9, Carm1, Psmc4, Tstd3, Rab23, Il17rd, Zfp786, Adap2, Mlec, Tmem25, Plekha1, Hnrnpa0,
Ipp, Llph, Tent5b, Ikbkb, Cenpu, Sumf1, Trappc12, Hnrnph1, Yju2b, Acsl3, Rad51ap2, Dhx9, Pimreg, Nisch, Ccpg1, Tmem126b, Atp10d, Uck2, Rnf41, Tfcp2l1, Pigf, Utp14a, Timm8a1, Ntn3, Fgfr1op2,
Srpk1, Mks1, Mzt1, Lynx1, Tspan14, Dglucy, Arfgef2, Mmaa, Cdnf, Use1, Pigt, Sertad4, Trp53rka, Rcor3, Gaa, Drg2, Mroh8, Adgra2, Tnfaip1, Mpp1, Rtn4, Bag3, Ptges3, Ahsa1, Aco2,
Atp5if1, Msl2, Cdc14b, Topbp1, Gm29609, Lyset, Pak2, R3hdm1, Zfc3h1, Rbm4, Cobll1, Snrnp70, Ndufa6, Cpsf3, Gm27029, Rfng, Nherf2, Trmo, Katnbl1, Phf13, Slc7a5, Tbc1d8, Vav2, Cx3cl1, Dnm3,
Rabgap1l, Ash1l, Sh2d3c, Ube2q2, Slc39a13, Gm20449, Emc6, Catsper2, Tsr2, Mcm3, Polr2f, Grina, Itga3, Shc1, Ccdc12, Gramd1a, Ap5m1, Smarca4, H2ac4, Emc4, Rabl3, Ica1, Psmf1, Tmed7, Smndc1,
Nfkbiz, Ercc4, Hmga2, Cacnb2, Homez, Fads3, Sap30l, Fbxo45, Gnptg, Mrps21, Sesn1, Tra2a, Tmem126a, Gm20431, Zfp954, Txndc11, Atxn1l, Ccdc91, Cartpt, Smpd5, Sfswap, Arid4b, Gm28047, Basp1, Tmod3,
Dicer1, Pqbp1, Adnp, Rela, Wfdc3, Krit1, Agpat3, Tmem9, Prkrip1, Hsd17b11, Cfap210, Prelid2, Sarnp, Cenpx, Slc48a1, Hnrnpa3, Rsu1, Ehd4, Snrpg, Sqstm1, 1700056E22Rik, Siglec15, Pccb, Washc2, Dohh,
Vps39, Rufy3, Tmem41b, P4ha1, Ngdn, Usp48, Ccdc88a, Cse1l, Trp53bp1, Snai2, Aldh18a1, Prkra, Zfp119b, Jak2, Clec16a, Gbf1, Crtap, Dapk3, Zfp142, Thop1, Zpbp2, Tstd2, Kifc1, Rpl5, Birc6,
Psmb1, Rab40c, Pced1b, Synj2, Rpl22, Ttc21a, Snx24, Poc5, Tmem186, Ctdp1, Gpc4, Abhd14a, Trim47, Wfs1, Pgghg, Clpx, Npcd, Haus3, Orc6, Dctn3, Mcm10, Ccdc28a, Dbi, Rarb, Dvl2,
Lin9, Sf3b4, P4htm, Adm, Tmbim6, Tecr, Cyp4f17, Tpm1, Atp11c, Sapcd2, Pgm2, Trim13, Drc3, Vma12, Rin1, Apbb2, Rgs19, Zfp623, Brd3, Snx30, Pop4, Pik3cd, Slc25a38, Kansl1, Tiam2,
Tex2, Lrrc28, Tysnd1, Atf5, Mrpl1, Rpp40, Mideas, Letm1, Qars1, Map3k20, Piga, Yipf3, Chd7, Morc2a, Ube2e3, Ccs, Fam110b, Stag1, Pms1, Snrpc, D3Ertd751e, Tor1a, Mpc1, Prkag2, Chchd1,
Usp45, Nelfa, Tsku, Rasa2, Zfp748, Junb, Abr, Phlda3, Laptm4a, Cables2, Septin2, Ccdc107, Brd7, Tjap1, C1qbp, Agk, Sesn2, Rraga, Snapc3, Pgk1, Sgcb, Cfap410, Asph, Slfn9, H2bc12,
Tapbp, Cycs, Zmat2, Hibadh, Ccdc50, Taf1c, Setd1b, Coq10b, Psmb6, Gemin5, Elof1, Foxo1, Cox6c, Uqcrh, Bltp3a, Rmdn1, Ss18l1, 4930524J08Rik, Tbc1d22b, Fancm, Tars2, Sec11c, Rbl2, 4930503L19Rik, Wdr91,
Pex11a, Ttf2, Ttc17, Trim2, Gusb, Tanc1, Vgll3, Tmem101, Ephb6, Lrrc56, Gk5, Bola2, Galns, Tmem242, Opa3, Raf1, Epb41l4b, Gpatch2l, Yif1b, Ncam1, Trim25, Rfk, Ankrd50, Gm43552, Ubxn7,
Cop1, Ptp4a3, Rad17, Rps9, Saxo6, Rras2, Pidd1, Ints1, Poldip3, Slc25a45, Foxf2, Tlk2, Lars2, Rbm22, Marchf3, Hibch, Mepce, Hmgxb4, Meis3, Plat, Cpne4, Snx18, Atxn1, Hnrnpdl, Cfap119,
Akap7, Marveld1, Coa6, Zfp560, Ncoa7, Rcn2, Nelfe, Abtb3, Armcx5, Ppip5k2, Dph7, Tead2, Mettl22, Clip1, Nxt1, Ppil2, E130116L18Rik, G3bp2, Slc41a2, Tpk1, Zfp948, Osgepl1, Xylt2, Slc12a2, Fnip2,
Cnot4, Tex14, Cgrrf1, Arhgap28, Eef1d, Zfhx2, Pithd1, Dnajb11, Cd24a, Prps1l3, Osbp2, Acvr1, Gins1, Rrp1, Arl5b, Fgd1, Mesd, Rnf39, Cnnm3, Cad, Fancc, Cfap20, Mtmr10, Mrps28, Zfp365,
Gm28043, Ap1s3, Naa20, Setd5, Pik3c2a, Prkab2, Dbndd2, Fam174c, Lyrm2, Gm10300, Rrbp1, Zbtb11, Dcaf13, Amer3, Eaf1, Thnsl2, Ppp3cc, Arid1b, Cuta, Mcee, Prickle3, Paxip1, Zfp57, Tpm2, Alg2,
Adgrb3, Nup214, Scrn3, Cbx6, Pspc1, Znhit6, Simc1, Psme2, Acvr1b, Ccdc61, Aco1, Ndufaf1, Foxn2, Sgo2, Trim56, Mettl1, Bhlhb9, Nit1, Xrcc1, Ywhaz, Sco1, Aimp2, Creg1, Osbpl8, Scd2,
Commd9, Smim13, Rps14, Rspry1, Thoc7, Utp25, Anp32a, Bccip, Palb2, Cdt1, Slc39a1, Samd4, Hspa4, Mtfmt, Heca, Atg16l1, Zcwpw1, Ube2q1, Ankrd13d, Tmsb10, Lamc1, Upf1, Rab12, Rtca, Ralbp1,
Snap23, Psmd14, Gclm, Ndufb9, Ccdc9b, Sat1, Edf1, Pwp2, Thrap3, Exoc8, Ttc33, Rbx1, Nfatc2ip, Os9, Ero1a, Tsacc, Ccdc85b, Mrps33, Tgfb3, Ubtd1, Rhno1, Pag1, Klhl12, Foxc2, Trmt5,
Ccnt2, Tmem183a, Eno2, Rhoa, Chadl, Psme3, Uqcrq, Rps6ka1, Dhrs1, Reps1, Prkacb, Mrpl2, Arl8b, H2ac8, Hps3, Pou2af3, Smim20, Ndufc1, Tmem165, Ppp2r2a, Hyi, Jdp2, Vrk2, N4bp2l2, Napepld,
Egln1, Top2b, Cachd1, Rbms3, Mtor, Ppp1r13l, Rmdn3, Taok3, Zfp69, Nsmce2, Gadd45b, Rnf2, Epb41l1, Vac14, Fbxo17, Pawr, Nmi, Tpd52l1, Zzz3, Phf12, Rpl7l1, Rwdd1, Irf2bpl, Wdr75, Hbp1,
Timcc, Iah1, Gdi1, Pcid2, Ube3a, Ypel5, Gtf3a, Ccdc97, Relb, Pcgf3, Psat1, Tpcn2, Mutyh, Ankib1, Heatr1, Zbtb20, Mettl2, Rbm26, Nbas, Tmem168, Slc19a2, Ndufs7, Xpa, Prr3, Ssr1,
Ttc19, Macrod1, Rrm2b, Kiz, Senp3, Vasp, Arfip1, Taf6, Rab24, Dnal1, Nmbr, Srl, Ndufs8, Pnrc2, Shisa5, Ift54, Usp35, Gm21738, Ak3, Nin, Cdkal1, Zranb1, Zfp346, Nectin1, Ip6k2,
Arhgef1, Ip6k1, Harbi1, Larp4b, Hif1a, Cox19, 4930519P11Rik, Zfp248, Fam149b, Tmem132a, Fnbp1l, Fnip1, Rfx3, Hspa5, Fzd6, P4hb, Amotl2, Pinlyp, Zfp871, Rnft2, Slit2, Nptxr, Ust, Nfkbib, Ap2s1,
Troap, Alg8, Arhgef5, Bclaf3, Frmd6, Mtnr1a, Slc7a1, Slc39a6, Alkbh4, Chaf1a, Lrrc27, Uqcc5, Camk2g, Cep78, Ergic2, Chd1, Plekhm2, Cdc42ep2, Tph2, Knop1, Dusp2, Ncor2, Snrnp27, Irf8, Mrps5,
Whrn, H2ac21, Mon2, Pgam1, Ccdc92b, Wdr44, Mrps22, Ccdc90b, Pgm3, Agfg2, Mrps17, Pxdc1, Col7a1, Ppp1r16a, Brat1, Cdkn2d, Mpv17, Srrm3, Mtif3, Zfp111, Nudt7, Dna2, Pld2, Rpusd4, Gatad2a,
Ltbp1, Smc1a, Rab6a, Usp8, Clstn1, Hycc1, Egr3, Smpd3, Hdgf, Cda, Cnpy3, Hdac1, Fbl, Timm21, Smg8, Cers5, Il17rc, Adam19, Iffo2, Pmaip1, Bmp6, Faf1, Hspbp1, Rplp1, 2610021A01Rik,
Hgs, Mphosph10, Uqcc3, Smad6, Tmem179b, Bckdha, Snrnp48, Snx8, Gzf1, Pde12, Zc3h3, Kmt5b, Smchd1, Mtmr12, Rer1, Kbtbd3, Sptbn4, Polr1a, Cpne2, Ncbp2, Nedd4l, Mrps16, Ntan1, B4galt6, Skp1,
Ptgr3, 2310022A10Rik, Spcs1, Prss23, Inf2, Plekhh2, Zfp395, Tnfrsf12a, Fbxl4, Mterf4, Vsig10, Smpd4, Emc9, Anapc15, Ccp110, Cpsf1, Sec63, Rtel1, D930048N14Rik, Lbhd1, Pak1, Map3k5, Snip1, Prickle1, Cuedc2,
Ppif, Nt5c, H13, Rpl18, Snapin, Cnih4, Slc35b4, Cdh2, Slc16a10, Morc3, Ccdc92, Ctdnep1, Dpysl3, Mettl18, Atxn3, Lsm14b, Fcgrt, Golgb1, Rgma, Hmgcr, Nek7, Frk, Mxd3, Ppme1, Dhrs7b,
Cdc23, Klc3, Larp1b, Supt7l, Smim19, Dnajb6, Tulp3, Rnf8, Nefl, Fzd8, Lpar6, Chek1, Agpat4, Pum1, Col4a1, Pbk, Cyth2, Hes6, Rnf7, Nup188, Akirin2, Plekhf2, Dpcd, Dync2h1, Bambi,
Snx1, Litaf, Arl1, Gemin2, Tap2, Cstb, Retsat, Stx12, Dync1i2, A130057D12Rik, Shisa4, Rgs12, Rhbdf2, Aatf, B9d1, Kctd21, Uqcc6, Stk36, Slc25a40, Fosb, Numb, Zeb1, Gtf2i, Dexi, Fam117b,
Capn1, Rhobtb3, Abca7, Hic2, Fbxo32, Stx4a, Zpr1, Mon1a, Fcsk, Glul, Acbd3, Col2a1, Mus81, Cenpp, Aqp11, Slc40a1, Plrg1, Plekhg2, Jtb, Cyp2u1, Ppp4r3b, Tert, Gmeb1, Iqcg, Atp5mf,
Lrp12, Mt2, Ctsz, Rab1a, Gm37240, Crlf3, Cd82, Mms22l, Zbtb48, Zscan12, Selenoo, Chd9, Larp4, Sp2, Snx29, Nmd3, Relch, Ninj1, Tbc1d20, Crtc1, Abi1, Add1, Snx2, Fam219a, Copg1,
Ca13, Nrbp1, Tef, Rufy1, Insr, Maff, Pdhb, Myo9a, Gng12, Ap3m1, Msi2, Ube2c, Srsf9, Nap1l4, Tmem19, Parp2, Tssc4, Scap, Kbtbd8, Cstad, Tyms, Prpf40b, Raver1, Prpf40a, Tpi1,
Akap13, C2cd5, 1500011B03Rik, Las1l, Wdr81, Pwwp2b, Rad51b, Pik3r3, Mrpl52, Hmgn2, Akr7a5, Dync2li1, Abcg2, Cnih1, Noa1, Cep55, Rbbp6, Mef2a, Usp33, Rfx5, Trit1, Rnh1, Sem1, Mink1, Prkdc,
Uap1, Arhgap6, Glmn, Mrps18b, Mettl8, Rorc, Lsm12, Blm, Foxk2, Aurkb, Setx, Nucb2, Cops2, Stkld1, Psmg1, Med26, Minpp1, Cap1, Ruvbl2, Clic4, Pdgfa, Commd10, Yy2, Srbd1, Agrp,
Eps15l1, Zkscan17, Vps35, Nosip, Spsb4, Rbbp4, Matr3, Psmg3, Nkapd1, Ppp1r3c, Rpap3, Gorasp2, Ing2, Gna11, Cmas, Wnk4, Cdc27, Leng1, Galnt11, Atxn7l3, Nek2, C2cd3, Mtmr11, Myo5c, Ubxn2a,
Inpp5a, Arrb2, Dele1, Slc3a2, Kiaa1522, Fn1, Phrf1, Poglut1, Tmem60, Ahcy, Dph5, Zmynd12, Fam120a, Dlgap5, Fbxo10, Zbtb1, Bud13, Agtpbp1, Pbxip1, Hsf1, Naa15, Apool, Alg3, Dhdds, Jmy,
Sike1, Clhc1, Rnf25, Wdr5b, Plekha4, Echdc1, Pgpep1l, Sh3bp5l, Zfp597, Wasl, Vps11, Prkcd, Bax, Ints4, Nup43, H2ac25, Itpr1, Rhou, Inpp5b, Ifi211, Cdc42, Zc3h13, Rb1, Klhl25, Rpl13,
Smad3, Sgk3, Irs1, Tax1bp1, Npas1, Snapc4, Nbr1, Ckap4, Gnai3, Srsf7, Lrrc1, Polr2d, Hapln4, Rcc2, Cdpf1, Gfpt1, Hmox2, Dgcr2, Diaph3, Thoc1, Hoxa1, Mroh1, Mrpl50, Dnajc30, Mbnl3,
H2ac23, Usp36, Mrpl10, Mad2l1bp, Trak2, Ccdc191, Ptprk, Dusp14, Nop58, Sft2d2, Pggt1b, Tuba4a, Pds5a, Stk40, Man2b2, Lrrk1, Clcn5, Jade1, Axin1, Ahi1, Mblac2, Eif4a3, Tspan15, Tgm2, Slc35a3,
Lats2, Ndufa13, Rps27, Osbpl11, Plk1, Ccdc93, Hmgb3, Acvr2a, Top1, Uqcr11, Fam32a, Tfcp2, Anapc16, Acot9, Slc38a6, Slc26a6, Nudt22, Emc8, Ctc1, Senp2, Gale, Sertad2, Plxna1, Hadha, Tma16,
Sfr1, Srsf1, Psmd6, Dguok, B4galt3, Pir, Fam222b, Wdr7, Swsap1, Maml1, Senp8, Gtf3c1, Trmt10a, Kctd3, Socs4, Ptprm, Lrrcc1, Stx11, Tbl1xr1, Coa7, Slc25a30, Camk2n1, Zyg11b, Otud5, Rnf139,
Pcmtd2, Eva1c, Macrod2, Eif4h, Eif3j1, Gpr137, Rprd1a, Nup107, Echdc3, Stat6, Rnf216, Cpox, Sugt1, Ttf1, Arl8a, Cemip2, Med31, Aars1, Ppp1r8, Rptor, Tmem50a, Xkr8, Got1, Baz1a, Esyt2,
Arfgef1, Fus, Rps27l, Ctnna3, Micu1, Lrrc47, Mypop, Zfp661, Rnf20, Tasor2, Dusp10, Hdac7, Rpusd3, Hcfc2, Taz, Disp1, Ythdc1, Cpped1, Ackr3, Chst8, Atg5, Tm9sf1, Syde1, Pelo, Parp6,
Rpl29, Mmut, Ndufa5, Ccdc87, Zfp777, Mtmr6, Zfp994, Ndrg1, Hace1, Meis2, Dap3, Eea1, Ccnt1, Togaram1, Styx, Tcaf1, Cmpk1, Dpf1, Sdad1, Cers6, Pten, Mycbp2, Cyp4f13, Zscan25, Dusp12,
Atl1, Yars1, Tmem234, Mrpl14, Haus6, Cnbp, Lsm7, Intu, Actg1, Nol11, Cul5, Hmg20a, Exoc4, Tax1bp3, Matcap1, Rps27a, Zswim3, Fbxl21, Agap3, Jup, Ing3, Mturn, Usp3, Xpnpep1, Jarid2,
Snap29, Cds2, Tuft1, Mrpl27, Dapk1, Cks2, Uhmk1, Rps6kc1, Zfp882, Emp3, D16Ertd472e, Carinh, Ccnd3, Atf7, Tmcc1, Chrd, Mob2, Nuf2, Dimt1, Parp4, Knl1, Cercam, Eif3k, Stard7, Gde1,
Rfesd, Als2, Rbak, Wbp4, Mat2b, Mettl26, Ulk1, Lin54, Esrra, Thoc6, Slc25a22, Gpr158, Utp11, Vps25, Elp6, Rhbdf1, Hap1, Sema3e, Kantr, Dennd3, Nrip1, Ncln, Faim, Psen1, Rabep1,
Ndufb3, Mrps14, Stxbp5, Ptp4a2, Zhx1, Fgfr1, Nsd3, Adh5, Pip4k2c, Krcc1, Yy1, Zfp189, Tbc1d32, Adipor1, Phospho1, Lipg, Tmem42, Dcaf6, Rad50, Arl6ip6, Polr2h, Rad51ap1, Calcrl, Glce, Taf11,
Ctdspl, Nr5a2, Zfp830, Tut4, Ccdc66, Mrpl15, Fam8a1, Nme6, Dvl3, Cs, Brd2, Gm26620, Ctla2a, Lrig3, Psmd13, Depdc5, Wiz, Trp53i11, Dnase2a, Nsmf, Acap2, Fxyd5, Mxd1, Usp47, Tmem164,
Naa35, Azin2, Pik3cb, Ier5l, Tarbp2, Esf1, Ei24, Slc12a7, Plec, Zfp110, Mxd4, Kifc5b, Map3k7, Clic1, St13, Prickle2, Ldlrap1, Hipk2, Bloc1s6, Setdb2, Flywch1, Ier3ip1, Lca5l, Zfp184, Vps54,
Ccng1, Gps1, Hspa8, Exoc3, Slc35e3, Smurf2, Alas1, Ercc2, Pik3c2b, Rwdd4a, Ston1, Pura, Asah1, Srsf10, Actn4, Cox6a1, Chka, Tasp1, Srr, Eif5, Vps37b, Rpn2, Tcl1, Nabp1, Iba57,
Hnrnpu, Abhd18, Nop2, Birc3, Ankmy2, Spag5, Atg101, Ints11, Nr2c2, Tmem107, Ankrd16, Phlda1, Coq4, Amn1, Usp25, Dync2i1, Gnb2, Phf8, Tsen15, Gatd1, Rpe, Kctd15, Tmem268, Washc5, Arfip2,
Atp5mc3, Zdhhc20, Kcnb1, Wnt9a, Vamp1, Desi1, Mgme1, Stoml1, H3-3a, Tnfrsf10b, Ambra1, Fam98b, Pagr1b, Rin3, Meaf6, Cd46, Ndufaf4, Rgcc, Slc25a42, Ifitm3, Fastk, Dpp8, Csk, Fam227a, Btbd9,
Zfp619, Rnf227, St3gal3, Mettl27, Fndc3b, Med22, Epha7, Fyttd1, Fen1, Rnf213, Camk1, Acbd4, Mcc, Idua, Rsbn1l, Rps26, Taf1d, Nedd1, Lta4h, Tspan17, Zbtb5, Ino80b, Nptn, Entpd6, Cav1,
Bag4, Uros, Kcnn4, Pdcd6, Kif21b, Usp21, Dnlz, Yipf2, Cyb5d1, Adra1b, 2510039O18Rik, Gm10778, Inafm1, Suv39h1, Lmtk2, Pdia3, Ythdf1, Rab5if, Tjp1, Mvk, Tubg1, Arhgef7, Nhs, Btrc, Dhx37,
Haus4, Phf20l1, Mvd, Usp42, Chpt1, Tedc1, Lurap1l, Ttc16, Map6, Hs3st1, Dock9, Lyrm1, Kif9, Pnpo, Ctbp2, Polr2l, Gpr107, Ring1, H2bc9, Gsn, Nars2, Pgls, Zbtb24, Maip1, Mpdu1,
Zng1, Arhgef40, Eeig1, Cnot6l, Synj2bp, Nav2, Araf, Srfbp1, Pgbd5, Cplane1, Gskip, Dxo, Plcxd2, Cdc5l, Ostc, Rogdi, Ifngr1, Nfkb2, Dnajc8, Marchf5, Ubc, Rita1, Nop14, Mycbp, Fbxl8,
Caap1, Zfp358, Frat2, Strn4, Wipi1, Unc5b, Tns1, Pet117, Zyx, Irx3, Ssh2, Wdr25, Nup85, Capn5, Pygo2, Rhbdl2, B230307C23Rik, Uvrag, S100a11, Exosc5, Pex5, Tceanc, Stom, Zfp512, Gnai2,
Hjurp, Kdm7a, Mims1, Bcs1l, Efr3a, Bmyc, Arl13b, Cyc1, Zfp367, Gm28778, Chfr, Tbc1d22a, Mcm4, Ccdc85c, Ndufa10, Pank4, Asf1b, Gm20458, Chchd7, Garnl3, Eri3, Fyn, Gm5113, Serp1, Ccdc134,
Rps18, Slc39a3, Pfkfb4, Zcchc17, 2610008E11Rik, Nubpl, Btbd1, Tars3, Arhgap26, Chrac1, Cebpb, Dnajc9, Secisbp2l, Bub3, Alg1, Klhl23, F11r, Ggct, Exoc5, Invs, Ndufab1, Cyb561, Ap1m1, Gls, Kdelr1,
Nhlrc1, Rwdd2a, Paxbp1, Pnpla6, Ddb1, Naxd, St3gal4, Gak, Ipo13, Hsd17b10, Smim8, Mrpl46, Mfap3, Mgat5, Sec23a, Kif5c, Qrfp, Pum2, Mavs, Agpat1, Kifc2, Aph1c, Gnaq, Odr4, Clec2d,
Hspa14, Psme3ip1, Exosc4, Acy3, Nhsl1, Ttll4, Exd1, Psmb4, Rnf40, Cxxc1, Gtf2h1, Rap1a, Rpl14, Enkd1, Arhgef2, Nbea, Gpat3, Dmtf1, Gm42957, Rbm6, Zfp449, Tob2, Arfgap3, Slc35a5, Cyhr1,
Dhx33, Mtmr4, Zc3h8, Nrxn1, Sarm1, Prpsap2, Plaa, Kbtbd2, Zdhhc9, Gtf2a2, Ocln, Pigx, Ung, Wipf2, Runx3, Nelfb, Smim7, Heatr5a, Ubxn1, Tab2, Ppp3r1, Gla, Abtb1, Rufy2, Flvcr1

Transcription factor: Snai1 (snail family zinc finger 1)
